Organism: Mus musculus
Source: miEAA, miRTarBase mature

microRNAs (1):
mmu-miR-17-5p

microRNA set: Cpe
